Organism: Caenorhabditis elegans
Source: Alliance of Genome Resources curated wild-type expression

Genes expressed here (3):
- egl-18 (Putative transcription factor egl-18): (Nematoda Life Stage, in situ reporter) PMID:11532911
- elt-6 (Transcription factor elt-6): (Nematoda Life Stage, in situ reporter) PMID:11532911
- ten-1 (EGF-like domain-containing protein;Teneurin-1;Tox-GHH domain-containing protein): (Nematoda Life Stage, in situ reporter) PMID:15936327

Structure: ABpraapappp
embryonic cell
Identifier: WBbt:0005862
Parent terms: is a embryonic cell
